# FENOPROFEN

Organism: Homo sapiens
Source: DGIdb

Targets (4):
- COX8A (cytochrome c oxidase subunit 8A): TTD
- PTGS1 (prostaglandin-endoperoxide synthase 1): inhibitor; GuideToPharmacology, TEND, TdgClinicalTrial
- PTGS2 (prostaglandin-endoperoxide synthase 2): TEND, TdgClinicalTrial
- SLC5A8 (solute carrier family 5 member 8): inhibitor; GuideToPharmacology
